Organism: Homo sapiens
Source: Enrichr library Virus-Host PPI P-HIPSTer 2020
Set type: human proteins that interact, or are predicted to interact, with a virus or viral protein
Resource: http://phipster.org/

Genes (52):
- APP (amyloid beta precursor protein)
- ARHGEF4 (Rho guanine nucleotide exchange factor 4)
- ATM (ATM serine/threonine kinase)
- B2M (beta-2-microglobulin)
- BAG3 (BAG cochaperone 3)
- BRCA1 (BRCA1 DNA repair associated)
- BRD4 (bromodomain containing 4)
- BRDT (bromodomain testis associated)
- CD8A (CD8 subunit alpha)
- CDK2 (cyclin dependent kinase 2)
- CSNK2A1 (casein kinase 2 alpha 1)
- CTNNB1 (catenin beta 1)
- DAAM1 (dishevelled associated activator of morphogenesis 1)
- DIAPH1 (diaphanous related formin 1)
- EIF3G (eukaryotic translation initiation factor 3 subunit G)
- ELAVL1 (ELAV like RNA binding protein 1)
- ENAH (ENAH actin regulator)
- ESR1 (estrogen receptor 1)
- EVL (Enah/Vasp-like)
- EZR (ezrin)
- FASLG (Fas ligand)
- FN1 (fibronectin 1)
- GRB2 (growth factor receptor bound protein 2)
- GSK3B (glycogen synthase kinase 3 beta)
- HNRNPA3 (heterogeneous nuclear ribonucleoprotein A3)
- HNRNPR (heterogeneous nuclear ribonucleoprotein R)
- HSP90AA1 (heat shock protein 90 alpha family class A member 1)
- LILRB1 (leukocyte immunoglobulin like receptor B1)
- LRRK2 (leucine rich repeat kinase 2)
- MDM2 (MDM2 proto-oncogene)
- PFAS (phosphoribosylformylglycinamidine synthase)
- RBMY1E (RNA binding motif protein Y-linked family 1 member E)
- SFN (stratifin)
- SRC (SRC proto-oncogene, non-receptor tyrosine kinase)
- SRPK2 (SRSF protein kinase 2)
- STAT1 (signal transducer and activator of transcription 1)
- STAT3 (signal transducer and activator of transcription 3)
- SYVN1 (synoviolin 1)
- TARS1 (threonyl-tRNA synthetase 1)
- TRIB3 (tribbles pseudokinase 3)
- TRMT2A (tRNA methyltransferase 2A)
- TTN (titin)
- U2AF2 (U2 small nuclear RNA auxiliary factor 2)
- UBD (ubiquitin like modifier D)
- VCAM1 (vascular cell adhesion molecule 1)
- YLPM1 (YLP motif containing 1)
- YWHAB (tyrosine 3-monooxygenase/tryptophan 5-monooxygenase activation protein beta)
- YWHAE (tyrosine 3-monooxygenase/tryptophan 5-monooxygenase activation protein epsilon)
- YWHAG (tyrosine 3-monooxygenase/tryptophan 5-monooxygenase activation protein gamma)
- YWHAH (tyrosine 3-monooxygenase/tryptophan 5-monooxygenase activation protein eta)
- YWHAQ (tyrosine 3-monooxygenase/tryptophan 5-monooxygenase activation protein theta)
- YWHAZ (tyrosine 3-monooxygenase/tryptophan 5-monooxygenase activation protein zeta)

Gene list: Human papillomavirus 107 E2 protein (gene: E2)
